Organism: Rattus norvegicus
Source: miEAA, Cellular miRNAome Highly expressed mature

microRNAs (12):
rno-let-7c-5p, rno-let-7f-5p, rno-miR-100-5p, rno-miR-125b-5p, rno-miR-127-3p, rno-miR-143-3p, rno-miR-21-5p, rno-miR-22-3p, rno-miR-222-3p, rno-miR-27a-3p, rno-miR-29a-3p, rno-miR-92a-3p

microRNA set: Highly expressed in Stromal cell pancreas
